plasma membrane bounded cell projection organization (GO:0120036)
Caenorhabditis elegans, WormEnrichr library GO Biological Process 2018

Set type: genes annotated to a Gene Ontology biological process

Genes (18):
famh-161, sax-1, gcy-8, unc-6, pde-5, wsp-1, kcc-3, nmgp-1, ptl-1, sax-2, unc-40, nab-1, spe-10, pde-1, manf-1, madd-2, fer-1, F09G8.5
